Set: Serotonin Plasma Membrane Transport Proteins
Species: Homo sapiens
Database: Enrichr library PhenGenI Association 2021
Set type: genes mapped to variants associated with a trait
Resource: https://www.ncbi.nlm.nih.gov/gap/phegeni

Genes (17):
- AGMO (alkylglycerol monooxygenase)
- CD9 (CD9 molecule)
- DPH6-DT (DPH6 divergent transcript)
- EPHA4 (EPH receptor A4)
- GALM (galactose mutarotase)
- GOT2P1 (GOT2 pseudogene 1)
- GTF3AP5 (general transcription factor IIIA pseudogene 5)
- LIMK2 (LIM domain kinase 2)
- MIR4268 (microRNA 4268)
- MIR4278 (microRNA 4278)
- NAT2 (N-acetyltransferase 2)
- PSD3 (pleckstrin and Sec7 domain containing 3)
- RPL36AP35 (ribosomal protein L36a pseudogene 35)
- RPL36P14 (ribosomal protein L36 pseudogene 14)
- RPSAP20 (ribosomal protein SA pseudogene 20)
- TENT4A (terminal nucleotidyltransferase 4A)
- TRIO (trio Rho guanine nucleotide exchange factor)
